protein-lipid complex assembly
Macaca mulatta, Gene Ontology annotations

The aggregation, arrangement and bonding together of proteins and lipids to form a protein-lipid complex.

Identifier: GO:0065005
Parent terms: is a protein-containing complex assembly; is a protein-lipid complex organization
Child terms with annotated genes: plasma lipoprotein particle assembly (14); lipid tube assembly (2)
Aspect: biological process
Evidence codes: IEA electronic annotation

Genes annotated directly (1):
- APOA4 (apolipoprotein A4): involved in, IEA

Further genes annotated to more specific terms (16):
ACSL3, SOAT2, DGAT1, ABCA7, SOAT1, SNX9, ABCA1, BIN1, APOB, APOA2, MTTP, CIDEB, APOM, APOA1, APOE, LPCAT3
